Set: MP:0003666 impaired sperm capacitation
Species: Mus musculus
Database: Enrichr library MGI Mammalian Phenotype 2017
Set type: genes associated with a phenotype

Genes (9):
Cftr, Atp1a4, Septin4, Smpd1, Pkdrej, Ube3a, Nectin2, Kcnu1, Adcy10
